abnormal thymus cortex morphology
Mus musculus (genes given as human orthologs), Harmonizome dataset MPO Gene-Phenotype Associations

any structural anomaly of the outer part of a thymus lobule that surrounds the medulla and is composed of closely packed lymphocytes (Mammalian Phenotype Ontology, MP_0002371)

Link: http://www.informatics.jax.org/searches/Phat.cgi?id=MP:0002371
Set type: phenotype
Association: gene-phenotype associations from phenotyping studies of knockout mice
Measurement: association by various assays depending on phenotype

Genes (41):
FAS, ASL, CD247, IL2RG, ETS1, TREX1, ARID5B, HIVEP2, DCLRE1C, BCL11B, TCF7, TWIST2, CUX1, CCR7, SGPL1, ATM, ABCC4, NCAPH2, CTSV, WWOX, FOXN1, ABL1, TTC7A, LAMA2, IKZF1,
PRSS16, ATCAY, TBXT, CSF1, FOXP3, SOCS1, COMMD3-BMI1, FADS2, JAK3, RFX5, ABCC10, ALPL, ZFP36, ATG5, RRM2B, PRKDC
